# Aphthous stomatitis

Organism: Homo sapiens
Source: Enrichr library Rare Diseases GeneRIF Gene Lists
Set type: genes associated with a disease
Resource: https://www.ncbi.nlm.nih.gov/gene/about-generif

Genes (57):
HFE SOCS1 IL1A MEFV IL17F S100A9 TNFRSF1A TLR2 CCR5 IL1RN HLA-B TLR4 DEFB1 SLC6A4 CXCL8 PON1 MTHFR SOCS3 GATA3 NLRP3 DEFB4A HAMP HLA-DRB1 SPAG7 TIMP1
FCGR1A IL15 SELE IL4 MMP9 CCR1 MUC7 CCL3 IFNG CARD8 IL12A HLA-A IL1B HLA-DQB1 MVK IL6 ACE NOS2 GATA2 MMP2 IL2 TBX21 IL10 TNF NOD2
CD86 NOS3 IL18 CD40 S100A8 CSF2 PCNA
